Organism: Homo sapiens
Source: Rat Genome Database disease ontology annotations
Evidence codes: IAGP association of genotype and phenotype; ISO sequence orthology

Genes annotated directly (6):
- TBCK (TBC1 domain containing kinase): IAGP from ClinVar PMID:25741868
- ATAD3A (ATPase family AAA domain containing 3A): IAGP from ClinVar PMID:33023636
- MTOR (mechanistic target of rapamycin kinase): IAGP from ClinVar PMID:25741868
- KCNA1 (potassium voltage-gated channel subfamily A member 1): IAGP from ClinVar PMID:23349320
- CHD7 (chromodomain helicase DNA binding protein 7): IAGP from ClinVar PMID:18505430
- TMEM67 (transmembrane protein 67): ISO PMID:30705305

Further genes annotated to more specific terms (5):
- AK9 (adenylate kinase 9)
- CFAP43 (cilia and flagella associated protein 43)
- CWH43 (cell wall biogenesis 43 C-terminal homolog)
- PMPCA (peptidase, mitochondrial processing subunit alpha)
- TRIM71 (tripartite motif containing 71)

Disease: communicating hydrocephalus
A hydrocephalus characterized by cerebrospinal fluid flow without obstruction in the ventricular system.
Identifier: DOID:1573
Parent terms: is a hydrocephalus
Child terms with annotated genes: congenital hydrocephalus 4 (1); normal pressure hydrocephalus (4)
